FCRLA (Homo sapiens): relations recorded in MSigDB transcription factor motif sets

FCRLA has its expression controlled by EBF2; ELF1; GATA4; MYB; MYOD1; REPIN1; SPI1; TFAP2C; UBP1.